Gene list: alpha-amino acid catabolic process
Species: Homo sapiens
Database: Harmonizome dataset GO Biological Process Annotations 2023
Description: The chemical reactions and pathways resulting in the breakdown of an alpha-amino acid. (Gene Ontology, GO_1901606)
Link: http://amigo.geneontology.org/amigo/term/GO_1901606
Set type: biological process
Association: gene-biological process associations from curated gene annotations
Measurement: association by literature curation

Genes (30):
- ACADSB (acyl-CoA dehydrogenase short/branched chain)
- ACAT1 (acetyl-CoA acetyltransferase 1)
- ACMSD (aminocarboxymuconate semialdehyde decarboxylase)
- ALDH4A1 (aldehyde dehydrogenase 4 family member A1)
- ALDH6A1 (aldehyde dehydrogenase 6 family member A1)
- BLMH (bleomycin hydrolase)
- CBS (cystathionine beta-synthase)
- DDO (D-aspartate oxidase)
- FANCA (FA complementation group A)
- GOT2 (glutamic-oxaloacetic transaminase 2)
- HIBADH (3-hydroxyisobutyrate dehydrogenase)
- HIBCH (3-hydroxyisobutyryl-CoA hydrolase)
- HMGCL (3-hydroxy-3-methylglutaryl-CoA lyase)
- HMGCLL1 (3-hydroxy-3-methylglutaryl-CoA lyase like 1)
- HOGA1 (4-hydroxy-2-oxoglutarate aldolase 1)
- HPD (4-hydroxyphenylpyruvate dioxygenase)
- HSD17B10 (hydroxysteroid 17-beta dehydrogenase 10)
- IDO1 (indoleamine 2,3-dioxygenase 1)
- IL4I1 (interleukin 4 induced 1)
- IVD (isovaleryl-CoA dehydrogenase)
- KMO (kynurenine 3-monooxygenase)
- KYNU (kynureninase)
- MCCC1 (methylcrotonyl-CoA carboxylase subunit 1)
- MCCC2 (methylcrotonyl-CoA carboxylase subunit 2)
- MTRR (5-methyltetrahydrofolate-homocysteine methyltransferase reductase)
- OTC (ornithine transcarbamylase)
- PRODH (proline dehydrogenase 1)
- SARDH (sarcosine dehydrogenase)
- TAT (tyrosine aminotransferase)
- THNSL2 (threonine synthase like 2)
